# forearm epithelium

Organism: Mus musculus
Source: Alliance of Genome Resources curated wild-type expression
Aspect: anatomical structure

Genes expressed here (1):
- Cxcl14 (C-X-C motif chemokine ligand 14): (TS21, RNA in situ) PMID:21038449

Identifier: EMAPA:17418
Parent terms: is a forelimb epithelium; part of forearm
